Organism: Mus musculus
Source: Gene Ontology annotations
Aspect: cellular component
Evidence codes: IBA biological aspect of ancestor; IDA direct assay; IEA electronic annotation; ISO sequence orthology; ISS sequence or structural similarity

Genes annotated directly (17):
- Crhbp (corticotropin releasing hormone binding protein): located in, ISS; ISO
- Ecrg4 (ECRG4 augurin precursor): located in, ISO; ISS (part of pancreatic endocrine cell) PMID:17284679
- Myrip (myosin VIIA and Rab interacting protein): located in, ISS; ISO
- Rap1a (Rap1a member of RAS oncogene family): is active in, IDA PMID:18040047
- Rap1b (RAS related protein 1b): is active in, IDA PMID:18040047
- Scg2 (secretogranin II): located in, IDA PMID:14622145
- Slc6a9 (solute carrier family 6 (neurotransmitter transporter, glycine), member 9): located in, ISO; IEA
- Sod1 (superoxide dismutase 1, soluble): located in, ISO; IEA
- Spx (spexin hormone): located in, ISO; ISS (part of pancreatic endocrine cell) PMID:17284679
- Syt1 (synaptotagmin I): is active in, IBA | located in, IDA (part of pituitary gland) PMID:18468511; ISO; IEA
- Syt13 (synaptotagmin XIII): is active in, IBA
- Syt2 (synaptotagmin II): is active in, IBA
- Syt4 (synaptotagmin IV): located in, IDA (part of pituitary gland) PMID:18468511; IDA (part of pituitary gland; part of neuron projection terminus) PMID:19136969; ISO; IEA
- Syt5 (synaptotagmin V): is active in, IBA | located in, IDA PMID:14622145; IDA (part of brain) PMID:16407767
- Syt8 (synaptotagmin VIII): is active in, IBA
- Syt9 (synaptotagmin IX): is active in, IBA | located in, IDA (part of brain) PMID:16407767; ISO
- Vps13a (vacuolar protein sorting 13A): located in, IDA (part of brain) PMID:22366033

Genes annotated directly: located in, ISO (8):
Pdyn Slc6a5 Cpe Slc18a2 Cadps Bace2 Ncs1 Syt7

Further genes annotated to more specific terms (40):
Actn1, Adam8, Adcyap1, Adrb1, Adrb2, App, Aqp1, Avp, Bdnf, Cacna2d1, Calca, Calcrl, Cck, Chga, Crh, Dmxl2, Dvl1, Fzd8, Ghrl, Gnai2, Grp, Hcrt, Htr1d, Igf1, Kif1a,
Npff, Npy, Npy1r, Oprd1, Oxt, P2rx2, Penk, Plat, Plcb2, Ptprn, Sst, Stxbp5, Stxbp5l, Tac1, Vps13c

GO term: dense core granule
Electron-dense organelle with a granular internal matrix; contains proteins destined to be secreted.
Identifier: GO:0031045
Synonyms: dense core vesicle
Parent terms: is a secretory granule
Child terms with annotated genes: dense core granule membrane (11); dense core granule lumen (9); neuronal dense core vesicle (43)
